GO term: thalamus development
Species: Homo sapiens
Database: Gene Ontology annotations
Description: The process in which the thalamus changes over time, from its initial formation to its mature state.
Identifier: GO:0021794
Parent terms: is a animal gross anatomical part developmental process; part of diencephalon development
Child terms with annotated genes: lateral geniculate nucleus development (1)
Aspect: biological process
Evidence codes: IEA electronic annotation; IEP expression pattern; ISS sequence or structural similarity

Genes annotated directly (2):
- CNTNAP2 (contactin associated protein 2): involved in, IEP PMID:18179893
- PTCHD1 (patched domain containing 1): involved in, ISS; IEA

Genes annotated directly: involved in, IEA (4):
FOXB1, SRD5A1, OGDH, UQCRQ

Further genes annotated to more specific terms (1):
CHRNB2
